Organism: Homo sapiens
Source: Harmonizome dataset GeneRIF Biological Term Annotations
Set type: biological term
Association: gene-biological term associations from literature-supported statements describing functions of genes
Measurement: association by literature curation

Genes (80):
- ACKR3 (atypical chemokine receptor 3)
- ADIPOQ (adiponectin, C1Q and collagen domain containing)
- ALOX12 (arachidonate 12-lipoxygenase, 12S type)
- APC (APC regulator of Wnt signaling pathway)
- ATF6 (activating transcription factor 6)
- BAX (BCL2 associated X, apoptosis regulator)
- BCL2 (BCL2 apoptosis regulator)
- BPIFA1 (BPI fold containing family A member 1)
- BRAF (B-Raf proto-oncogene, serine/threonine kinase)
- CALB2 (calbindin 2)
- CCL11 (C-C motif chemokine ligand 11)
- CCL13 (C-C motif chemokine ligand 13)
- CCL17 (C-C motif chemokine ligand 17)
- CCL2 (C-C motif chemokine ligand 2)
- CCL26 (C-C motif chemokine ligand 26)
- CCN1 (cellular communication network factor 1)
- CD34 (CD34 molecule)
- CDH5 (cadherin 5)
- CDKN2A (cyclin dependent kinase inhibitor 2A)
- CFTR (CF transmembrane conductance regulator)
- CHIA (chitinase acidic)
- CLDN5 (claudin 5)
- CRP (C-reactive protein)
- CTSD (cathepsin D)
- CXCL12 (C-X-C motif chemokine ligand 12)
- CXCL13 (C-X-C motif chemokine ligand 13)
- CXCL8 (C-X-C motif chemokine ligand 8)
- CXCR4 (C-X-C motif chemokine receptor 4)
- DICER1 (dicer 1, ribonuclease III)
- DKK1 (dickkopf Wnt signaling pathway inhibitor 1)
- ETS1 (ETS proto-oncogene 1, transcription factor)
- FLT1 (fms related receptor tyrosine kinase 1)
- GAPDH (glyceraldehyde-3-phosphate dehydrogenase)
- HTT (huntingtin)
- IFNG (interferon gamma)
- IGF1R (insulin like growth factor 1 receptor)
- IL4 (interleukin 4)
- INS (insulin)
- ITGB1 (integrin subunit beta 1)
- KLF6 (KLF transcription factor 6)
- KRAS (KRas proto-oncogene, GTPase)
- LEP (leptin)
- LEPR (leptin receptor)
- MMP2 (matrix metallopeptidase 2)
- MMP9 (matrix metallopeptidase 9)
- MUC1 (mucin 1, cell surface associated)
- MUC5AC (mucin 5AC, oligomeric mucus/gel-forming)
- MUC5B (mucin 5B, oligomeric mucus/gel-forming)
- MUC6 (mucin 6, oligomeric mucus/gel-forming (gene/pseudogene))
- NOS2 (nitric oxide synthase 2)
- NOX1 (NADPH oxidase 1)
- NOX4 (NADPH oxidase 4)
- NR3C1 (nuclear receptor subfamily 3 group C member 1)
- PNKP (polynucleotide kinase 3'-phosphatase)
- PPARG (peroxisome proliferator activated receptor gamma)
- PRKCA (protein kinase C alpha)
- PTEN (phosphatase and tensin homolog)
- PTGDR2 (prostaglandin D2 receptor 2)
- PTGER1 (prostaglandin E receptor 1)
- PTGS2 (prostaglandin-endoperoxide synthase 2)
- PTK2 (protein tyrosine kinase 2)
- S100A9 (S100 calcium binding protein A9)
- SCGB1A1 (secretoglobin family 1A member 1)
- SEMA3A (semaphorin 3A)
- SEMA3F (semaphorin 3F)
- SFRP2 (secreted frizzled related protein 2)
- SOD1 (superoxide dismutase 1)
- SPINK5 (serine peptidase inhibitor Kazal type 5)
- TERT (telomerase reverse transcriptase)
- TGFB1 (transforming growth factor beta 1)
- TIMP1 (TIMP metallopeptidase inhibitor 1)
- TLR3 (toll like receptor 3)
- TLR9 (toll like receptor 9)
- TNC (tenascin C)
- TRPM8 (transient receptor potential cation channel subfamily M member 8)
- TSC1 (TSC complex subunit 1)
- TSC2 (TSC complex subunit 2)
- TSLP (thymic stromal lymphopoietin)
- VDR (vitamin D receptor)
- VEGFA (vascular endothelial growth factor A)

Set: polyp
Discrete abnormal tissue masses that protrude into the lumen of the DIGESTIVE TRACT or the RESPIRATORY TRACT. Polyps can be spheroidal, hemispheroidal, or irregular mound-shaped structures attached to the MUCOUS MEMBRANE of the lumen wall either by a stalk, pedunculus, or by a broad base.. A usually exophytic mass attached to the underlying tissue by a broad base or a thin stalk. Polyps can be neoplastic or non-neoplastic. Neoplastic polyps usually represent proliferations of the epithelium, and are commonly seen in the gastrointestinal tract. Polyps of the gastrointestinal tract are often called adenomas, are associated with dysplasia, and may eventually transform into carcinomas. Non-neoplastic polyps may be inflammatory, degenerative, or the result of malformations. -- 2004|A usually exophytic mass attached to the underlying tissue by a broad base or a thin stalk. Polyps can be neoplastic or non-neoplastic. Neoplastic polyps usually represent proliferations of the epithelium, and are commonly seen in the gastrointestinal tract. Polyps of the gastrointestinal tract are often called adenomas, are associated with dysplasia, and may eventually transform into carcinomas. Non-neoplastic polyps may be inflammatory, degenerative, or the result of malformations. (Experimental Factor Ontology, EFO_0000662)
